Organism: Mus musculus
Source: DoRothEA, low-confidence levels D and E
Confidence scale: A (highest, curated) to E (lowest, predicted from motifs or co-expression)

Confidence E, positive mode of regulation (771):
Mcm3ap, Fndc3a, Gpr176, Apol9b, Zic5, Vrk2, Trim12c, Defa27, Mmd2, Lhfpl3, Cylc2, Ivd, Tmem229a, Gspt2, Cfap61, Osbpl9, Pdyn, Card10, Synpo2l, Rsl24d1, Bnc2, Neurod6, Clec2m, Bnip5, D130043K22Rik,
Zfp457, Ccdc171, Cstf2t, Actl9, Podnl1, Olig2, Tfap2b, Defa41, Bpifa1, Zmym2, Ndufaf7, Ms4a8a, Paqr9, Dnajc28, Banf2, Sqor, Dusp7, Tmco5a, Saraf, Srp54b, Htr4, Nxph1, Fpr-rs3, Adam2, Sp1,
Tab1, Otop2, Rsph6a, Prodh2, Ahdc1, Sel1l2, Pde12, Ccdc70, Ptk7, Tbc1d21, Mga, Rptn, Ddi1, Afm, Dao, Slc2a13, Ppargc1a, Alpi, Syngr4, Atp5f1b, Ergic3, Nbas, Csn3, Pde3a, Htr5a,
Lce1g, Slitrk1, Tlk2, Defa26, Cdh19, Rnf223, Unc5d, Lmcd1, Bpifc, Sohlh1, Spata16, Rnase9, Cimip1, Ap1s2, Rtn1, Rere, Six6, Mbl2, Ddx3y, Cenpc1, Ms4a6c, Bpifb2, Capsl, H2-Eb2, Or5b12b,
Brf2, Golga4, Htr2c, Psmg1, Fam25a, Gk2, Defa23, Ceacam9, Arhgef25, Or5b12, Khsrp, Kplce, Tek, Ufm1, Rfc3, Slco1a6, Dmtn, Mib2, Krt75, Defa24, Brinp3, Hoxd13, Spaca4, Dmrtc2, Ccdc33,
Eya2, Slc14a2, Defa21, Defa29, Itsn1, Radil, Fscb, Sis, Barhl2, Krt25, Bmx, Myo18b, Lman1l, Gprin2, Lhx1, Rnf122, Fpr-rs7, Krtap3-3, Pds5a, Slco6c1, 4933402J07Rik, Clcf1, Slc10a2, Dbndd2, Tmem62,
Ccer1, Mbtps2, Snrpd1, Kat7, Ins1, Zfp595, Fam216b, L3mbtl4, Hbq1a, Mpp7, Odam, Mllt10, Slc17a4, Lpxn, Spata3, Apol11a, Lrrc10, Krt34, Spata19, Rab36, Mpdz, Cry2, Pxt1, Apol9a, Kdm1b,
Sall3, Krt10, Marchf11, Slc25a26, Ar, Krt32, Ugt1a10, Or6c76, Spata31d1c, Ces1c, Zfp213, Rp1, Tdrd3, Nemf, Arl14, Ctxn3, Mrtfa, Tnfrsf21, Nipa2, Kctd1, Atp12a, Otos, Col6a5, Clrn3, Frmpd2,
Fgl1, Cibar2, Defb15, 1700102P08Rik, Slco1a1, Bcl2l10, Psmc3, Rbm17, Ces1b, Dmrt1, Krt6b, Napg, Defb34, Ddn, 4930503L19Rik, Zpbp, Prpf4b, Adam30, Trim30a, Gabra6, Defa31, Zhx3, Pdia3, Srp54c, Hormad2,
Pcdh11x, Zng1, Dll3, Slco1a5, Btbd3, Nts, Sertm2, Elmo1, Tex101, Dnajb8, Spmap2, Zfp78, Palb2, Fam187b, Atoh1, Amer3, Dennd4a, Bdnf, Stac2, Alppl2, Sgcz, Crh, Pcnx4, Zfp953, Ctdspl2,
Cnot3, Plppr5, Dgkk, Mid1, Tmem11, Krt33b, Mt4, Etv1, Trim12a, Ppp1r36, Pkmyt1, Fez2, Nr0b2, Pierce2, Dhrs7c, Mlip, Zic4, Cers5, Fpr-rs4, Apoa4, Mdga1, Cdc27, Abcg8, Cep192, Cstdc2,
Ssu2, Ythdc1, Avp, Garin3, Samsn1, Socs7, Krt82, Isx, Slain2, Lcp1, Gjd2, Neurod1, Ccdc42, Ms4a6d, Spaca7, Apof, Defa32, Cryzl1, Nr0b1, Parp11, Lrrc14b, Krt31, Fezf2, Ankef1, Cabs1,
Krtap4-7, Defa42, Myod1, Camta1, Barhl1, Trim30d, Serpinb11, Or6c76b, Klk4, Fyb1, Defa22, Ccr8, Dsg1b, Cdx2, Hnrnpr, Trim38, Hyal1, Ins2, Pdha2, CK137956, Ceacam15, B4galt2, Casr, Wnt7a, Sprr4,
AY761185, Defa28, Nhlh2, Rpp21, Slc6a20b, Zpbp2, Cntnap3, Tinag, Hyal3, Cyp4f40, Gcg, Pitpnb, Ms4a3, 4930558K02Rik, Sbk2, Chn2, Plekhh3, Lemd1, Apoa5, Defa35, Trim15, Ces1d, Znrf4, Rlbp1, Nphp4,
Nktr, Hoxc13, Ikzf4, Defa20, Ralgapa2, Angpt2, Fpr-rs6, Plekha5, C8a, Chd9, Il23r, Ano3, Taf11, Snrpn, Fetub, H2bc14, Spata31d1d, BC051142, Rab4b, Trim5, Ugt2a3, Nkx2-2, Nell1, Neto2, Ralyl,
Galntl5, Ugt3a2, Spaca1, Camta2, Pglyrp4, Elf5, Setd4, Nkx2-3, Cimip4, Chadl, Srp54a, Serpina6, Kirrel2, Mroh2a, Ctif, Apol10a, Fbxo11, Pdcd7, Slc15a5, Pomgnt2, Egr4, Cacng2, Tcerg1l, Spata31d1b, Krt6a,
Gad2, Adgrg7, Lmod2, Zic3, Pth, Defb36, Grm4, Sntg1, Rbbp8nl, Med14, Gabra1, Slc2a2, Kif2b, Otx2, Zg16, Cdkl4, Kif18a, Apol10b, 1700113H08Rik, Dctn5, Ms4a6b, Slc17a6, Rbmxl2, Actl6b, Rrp1b,
Tmigd1, Ccl11, Serbp1, Pou3f4, Or8s16, Ca7, Hdac9, Mns1, Ankrd34c, Defa39, Srgap3, U2af1, Zscan26, Padi3, Cyp4f14, Zfp64, Tcta, Itgad, Wdfy4, Muc16, Ern2, Myh8, Rbbp8, Krtap1-5, Mia,
Tspan18, Cfl2, Foxl2, Jak1, Ces1h, Defa30, Slc32a1, Pik3cd, Ppp6r2, Fam120c, Ttll6, Serpinb3d, Tcl1, Slc35b1, Mtap, Slc30a10, Kash5, Hoxa13, Ehmt2, Pdcl2, Synrg, Myom1, Or7a42, Spen, Unc93a,
Spaca3, C8b, Bpifa5, Lrrc26, Foxa2, Chrm5, Aoc2, Fstl5, Med18, Dcaf5, Prokr2, Slco1b2, Etfbkmt, Hand1, Svs3a, Aasdh, Fam117a, Sftpa1, Shisa8, Lce1e, Cylc1, Mbd2, Lypd4, Asb10, Zbtb3,
Thoc5, Fignl2, Il11ra2, Dnajc22, Ms4a15, Nr2e1, Actrt2, Aip, Zyg11a, Semg1, Serpina7, Trpd52l3, Ugt3a1, BC048671, Tmx1, Hao1, Bpifa3, Ankrd34b, Vstm2b, Slco6d1, Sppl2c, C1ql2, Sim1, Pdpk1, Cst9,
Defb22, Erg, Gh, Atf7ip, Alkbh5, Abhd16b, Ndufa9, Svs3b, Tpt1, Cpn1, Tbr1, Muc15, Grm7, Serpinb3b, Dsg1a, Or7a38, Defa33, Krt73, Tmem260, Pafah1b1, Gabrq, Rnf111, Anks1, Defa3, Il1f9,
Dppa3, Tmprss11a, Klri1, Chrna2, Nfe2l1, Csn1s1, Krtap5-2, Unc93a2, Cfap263, Gtf3c2, Prps2, D630023F18Rik, Eif4g3, Ms4a12, Ogdh, Duoxa1, Defa43, Slc6a20a, Maea, Hopx, Lrfn2, Mmp14, Ovol2, Defa17, Umad1,
Lancl2, Gfod1, Pvalb, Ogdhl, Foxred2, Hcrt, Nup98, Serpinb12, Arpp21, Setd5, Tex55, Ngb, Dsg1c, Krt33a, Slc22a6, Limch1, Asic1, Bag4, Spem1, Thsd7a, Umod, Plxdc2, Spmip9, Ppp1r8, Smarca2,
Defa36, Or7a40, Awat2, Klri2, Enpp4, Slc46a3, Slco1a4, Defa37, Pmch, Ubr2, Mbip, Pax2, Acsm1, Rit2, Dnaaf5, Apol11b, Lrrn4, Zc3h13, Cpne1, Il11ra1, Igfbp3, Ppp4r1, Gng13, Ca10, Lcn8,
Pax3, Serpina11, Or11a4, Tbata, Krt35, Cyp4f15, Dmrtb1, Xkr7, Or6c3, Khdrbs1, Sstr3, Mycn, Pglyrp2, Defa38, Shroom2, H2-Ab1, Spink4, Gtsf1l, Ermap, Defa5, Insm1, Tmem72, Gpr6, Rpl10l, Tm4sf5,
Cyp4x1, Sel1l3, Epdr1, Krtap3-2, Plcb1, Zfp652, Adgb, Cdh8, Spred2, Defa2, Osbpl1a, Myh9, Tmprss11f, Or4a47, Mospd2, Prnp, Tlx1, Smarcc1, Pfdn4, Defa25, Cep15, Cetn1, Tcf4, Ces1g, F9,
Lhx3, Krtap8-1, Cngb1, Arhgap33, Adgrl3, Ulbp1, Rgs7, Ssr1, Ppp2r5e, Spem2, Ugt1a8, Slc5a8, Smarce1, Ppp1r17, Ccpg1, Zfp738, Gabrg2, Or7a36, Psma8, Cacng3, Grip1, Prr35, Ccdc187, Unc13b, Etl4,
Fmr1nb, Med15, Il36a, Igfbp1, Mfsd12, Ly6g5c, Ccdc185, Guca2b, Trdmt1, Slc25a31, Mobp, Tbc1d1, Defa40, Prr9, Tmem270, Agxt2, Serpinb3a, Msgn1, Hbq1b, Reg4, Nkx2-1, Cntn5, Syp, Otop3, Pirt,
Crppa, Hpcal1, Nubpl, Slc26a10, Dock7, Spata31d1a, Plcz1, Cacng7, Sox5, Krtap11-1, Msh2, Dnah12, Akp3, Cdc25b, Klk10, Serpinb3c, Cnpy1, Clec11a, Angptl3, Arsg, Ggt1, Defa34, Pkdrej, Saa4, Dazl,
Atxn7, Tmem235, Trim30c, Fshb, Sec22c, Zmpste24, Muc17, Lrtm2, Tktl2, Msi2, Olfm3, Irx1, Klrh1, Ttll12, Fgfr1, Luc7l, Klre1, Gabra3, Ugt1a9, Shroom4, Garin5b

Transcription factor: Uncx (UNC homeobox)
